Disease: glycerol kinase deficiency
Species: Mus musculus
Database: Rat Genome Database disease ontology annotations
Description: An inherited metabolic disorder characterized_by wide range of phenotypic variability; patients can have severe metabolic and CNS abnormalities, while others possess hyperglycerolemia and glyceroluria with no other apparent phenotype and that has material basis in mutation in the GK gene on chromosome Xp21.
Identifier: DOID:0060363
Synonyms: DEFICIENCY OF GLYCEROL KINASE; GK1 deficiency; GKD; GK deficiency; hyperglycerolemia
Parent terms: is a carbohydrate metabolic disorder
Evidence codes: IAGP association of genotype and phenotype; ISO sequence orthology

Genes annotated directly (1):
- Gk (glycerol kinase): IAGP from MouseDO; ISO from OMIM; ISO from ClinVar PMID:25741868; 1 more
